Set: T2D (AGE OF ONSET)
Species: Homo sapiens
Database: Enrichr library GWAS Catalog 2025
Set type: genes mapped to variants associated with a trait
Resource: https://www.ebi.ac.uk/gwas

Genes (37):
- ADAMTS18 (ADAM metallopeptidase with thrombospondin type 1 motif 18)
- AK5 (adenylate kinase 5)
- ALDH1B1 (aldehyde dehydrogenase 1 family member B1)
- ATP8A1 (ATPase phospholipid transporting 8A1)
- BECN1 (beclin 1)
- CADM1 (cell adhesion molecule 1)
- CLEC14A (C-type lectin domain containing 14A)
- CNKSR3 (CNKSR family member 3)
- CNTD1 (cyclin N-terminal domain containing 1)
- DCHS2 (dachsous cadherin-related 2)
- F13A1 (coagulation factor XIII A chain)
- FMO1 (flavin containing dimethylaniline monoxygenase 1)
- FMO4 (flavin containing dimethylaniline monoxygenase 4)
- GRXCR1 (glutaredoxin and cysteine rich domain containing 1)
- HDAC9 (histone deacetylase 9)
- IL12RB2 (interleukin 12 receptor subunit beta 2)
- IL23R (interleukin 23 receptor)
- MYT1L (myelin transcription factor 1 like)
- ODF1 (outer dense fiber of sperm tails 1)
- OPRM1 (opioid receptor mu 1)
- PIGK (phosphatidylinositol glycan anchor biosynthesis class K)
- PLK2 (polo like kinase 2)
- PROX1 (prospero homeobox 1)
- PXDN (peroxidasin)
- SFMBT1 (Scm like with four mbt domains 1)
- SFRP2 (secreted frizzled related protein 2)
- SHB (SH2 domain containing adaptor protein B)
- SHISA3 (shisa family member 3)
- SLC25A51 (solute carrier family 25 member 51)
- STIMATE (STIM activating enhancer)
- SYCE1L (synaptonemal complex central element protein 1 like)
- TMEM132D (transmembrane protein 132D)
- TSHZ2 (teashirt zinc finger homeobox 2)
- TWIST1 (twist family bHLH transcription factor 1)
- UBR5 (ubiquitin protein ligase E3 component n-recognin 5)
- ZNF217 (zinc finger protein 217)
- ZZZ3 (zinc finger ZZ-type containing 3)
